# positive regulation of growth factor dependent skeletal muscle satellite cell proliferation (GO:1902728)

Organism: Mus musculus
Source: miEAA, GO Annotations indirect mature

microRNAs (13):
- mmu-miR-376b-3p
- mmu-miR-93-5p
- mmu-miR-106b-5p
- mmu-miR-181a-5p
- mmu-miR-124-3p
- mmu-miR-125b-5p
- mmu-miR-125a-5p
- mmu-miR-223-3p
- mmu-miR-20a-5p
- mmu-let-7b-5p
- mmu-miR-106a-5p
- mmu-miR-375-3p
- mmu-miR-17-5p
